Compound: AMPRENAVIR
Species: Homo sapiens
Database: DGIdb

Targets (5):
- ABCB1 (ATP binding cassette subfamily B member 1): PharmGKB
- CYP3A5 (cytochrome P450 family 3 subfamily A member 5): NCI
- ERVW-4 (endogenous retrovirus group W member 4): inhibitor; ChEMBL
- SLCO1B1 (solute carrier organic anion transporter family member 1B1): PharmGKB
- TFAP2A (transcription factor AP-2 alpha): NCI
